# 12890387-Table2

Organism: Homo sapiens
Source: Harmonizome dataset GeneSigDB Published Gene Signatures
Set type: PubMedID
Association: gene-PubMedID associations by PubMedID of publication reporting gene signature
Measurement: association by data aggregation

Genes (39):
- AQR (aquarius intron-binding spliceosomal factor)
- ARHGEF18 (Rho/Rac guanine nucleotide exchange factor 18)
- ASPRV1 (aspartic peptidase retroviral like 1)
- ATG7 (autophagy related 7)
- CCNB1 (cyclin B1)
- COG3 (component of oligomeric golgi complex 3)
- CYLD (CYLD lysine 63 deubiquitinase)
- DDHD2 (DDHD domain containing 2)
- EVL (Enah/Vasp-like)
- GSN (gelsolin)
- HIPK1 (homeodomain interacting protein kinase 1)
- HOMER3 (homer scaffold protein 3)
- IFITM1 (interferon induced transmembrane protein 1)
- IFT57 (intraflagellar transport 57)
- ITGB1 (integrin subunit beta 1)
- KIF3A (kinesin family member 3A)
- MARCHF8 (membrane associated ring-CH-type finger 8)
- MDM4 (MDM4 regulator of p53)
- MERTK (MER proto-oncogene, tyrosine kinase)
- OGT (O-linked N-acetylglucosamine (GlcNAc) transferase)
- PEX5 (peroxisomal biogenesis factor 5)
- PKIA (cAMP-dependent protein kinase inhibitor alpha)
- PRCP (prolylcarboxypeptidase)
- PRDM2 (PR/SET domain 2)
- PTP4A3 (protein tyrosine phosphatase 4A3)
- RBMX (RNA binding motif protein X-linked)
- RGS2 (regulator of G protein signaling 2)
- RPL13A (ribosomal protein L13a)
- RPL17 (ribosomal protein L17)
- RPS27A (ribosomal protein S27a)
- RTN1 (reticulon 1)
- SKP1 (S-phase kinase associated protein 1)
- SNX17 (sorting nexin 17)
- SORL1 (sortilin related receptor 1)
- STX2 (syntaxin 2)
- SV2B (synaptic vesicle glycoprotein 2B)
- TGFBR2 (transforming growth factor beta receptor 2)
- UBA7 (ubiquitin like modifier activating enzyme 7)
- ZKSCAN5 (zinc finger with KRAB and SCAN domains 5)

Study: PMID:12890387
Link: http://genesigdb.org/genesigdb/signaturedetail.jsp?signatureId=12890387-Table2
